ZHX1 (zinc fingers and homeoboxes 1)
Homo sapiens, DoRothEA, low-confidence levels D and E

Confidence scale: A (highest, curated) to E (lowest, predicted from motifs or co-expression)

Confidence D, negative mode of regulation (495):
ABCA2 ABCA7 ABCB9 ABCC3 ABL1 ABR ABTB2 AC061992.2 ACIN1 ACTB ADAMTSL4 ADCY9 AGAP3 AGPAT2 AHDC1 AHNAK AHNAK2 AHRR ALDH3B1 ALDOA AMPD3 ANAPC2 ANAPC5 ANKRD33B ANXA11
ANXA2 ANXA2R ANXA4 AP3D1 AP4S1 APC2 APRT ARAP1 ARHGAP23 ARHGDIA ARHGEF17 ARHGEF2 ARID5B ARRDC2 ARRDC3 ARSG ARVCF ASS1 ATF1 ATG16L2 ATP6V0A1 ATP8B3 BAHCC1 BAIAP2 BAZ2A
BCAR1 BCAR3 BCOR BCR BHLHE40 BRD2 BRD4 CACTIN CAPN1 CAPN2 CASC19 CAST CBX4 CBX8 CCAT1 CCDC12 CCDC57 CCDC88B CCND1 CD55 CDC42BPG CDC42EP2 CDC42EP4 CDKN1A CDKN1C
CDKN2C CEBPB CELF1 CELSR1 CELSR2 CELSR3 CENPT CFD CFL1 CHD2 CHD9 CHRM4 CIRBP CIZ1 CLDN4 CLIC3 CLIP4 CLK3 CMB9 CNNM2 COL5A1 COL9A3 COLGALT1 CRIM1 CRTC3
CSGALNACT1 CSRP1 CTD CUX1 CYB561 CYP26B1 DAB2IP DDB2 DDIT4 DENND3 DGAT1 DHRS3 DHX30 DIPK1B DLL4 DNAJB12 DNM1 DNM2 DNMT1 DPP7 DST DYNC2I2 ECE1 EEIG1 EFHC1
EFNA3 EGFL7 EHBP1L1 EHD1 EIF3B ELL ELOCP28 EML2 ENG ENO1 EPAS1 EPB41L1 EPC1 EPHA2 EPOR ERCC1 ERGIC1 EXD3 EXOC3L4 EYA4 FADS3 FAM78A FASN FBRS FCHO1
FGD6 FIBCD1 FLYWCH2 FNDC3B FOXO3 FSTL3 FZR1 GADD45B GALK2 GARNL3 GART GDF15 GDPD5 GFPT2 GLIS2 GNAI2 GPR137 GPSM1 GPX4 GRIN1 GSE1 GSN GTPBP3 H6PD HDAC5
HDAC7 HES1 HIC1 HJV HM13 HMCN2 HMG20B HMGN2 HMGN4 HNRNPH1 HOOK2 HPCAL1 HSPB1 HSPG2 ID1 ID3 IFRD1 IGF1R IGF2BP3 INKA2 INTS3 IQGAP1 ISLR2 ITPR1 JADE2
JSRP1 KANSL1 KB KCNAB2 KCTD15 KCTD2 KDM6A KDM6B KIFC3 KLF4 KLF9 KRT18 KRT7 KRT8 KSR1 KYAT1 LAMA5 LASP1 LDLR LIMD1 LINC00322 LINC00324 LINC00689 LINC00887 LINC00917
LINC00921 LINC00963 LINC01270 LINC01816 LINC01962 LINC02145 LINC02874 LITAF LMNA LMTK1 LRRC8A LSR LTBP3 LTBP4 LUC7L2 MACROD1 MADD MAFA MAFK MALAT1 MAP1LC3B MAP2K3 MAP3K14 MAPK8IP3 MAST1
MCRIP2 MECOM MED15 MED16 MFSD12 MGA MGRN1 MIDEAS MIDN MIR23A MIR4321 MIR4521 MIR99AHG MIRLET7BHG MKNK2 MLXIPL MNT MPZL1 MRGBP MRPL34 MTCL2 MXI1 MYC MYO18A MYO1E
NACC2 NALT1 NANOS3 NCOR2 NCS1 NDUFC1 NEAT1 NECAB3 NEDD4 NEDD4L NEK6 NEK7 NFE2L2 NFIA NFIC NFIX NHSL3 NIBAN2 NMT1 NOL4L NOTCH1 NR1H3 NR3C1 NR4A1 NRARP
NSUN4 NTMT1 OLFML2A OSBP2 OSBPL3 OSBPL5 OSBPL9 PACSIN2 PACSIN3 PAWR PBX1 PC PCBP1 PDE2A PDE4A PDE4D PDXK PDZD2 PER1 PHF19 PHLDA2 PHLDB2 PHPT1 PIEZO1 PIK3C2B
PIK3R2 PIP5KL1 PITPNM3 PKN3 PLA2G6 PLB1 PLCD3 PLD1 PLEC PLEKHG5 PLLP PLXDC1 PNKP PODXL POLRMT PPCDC PPFIA3 PPM1F PPP1CA PRKAG2 PRKCE PRKCH PRMT1 PRMT2IP PRPF31
PRRC2B PTGDS PTGES PTK2 PTK2B PTK6 PTMA PTP4A1 PTP4A2 PTPA PTRH1 PVT1 PXN RAB27A RABL6 RAD51B RAD9A RAI1 RALGDS RAP1GAP RARA RARG RCC1 RERE RFX2
RHO RHOD RHOF RHPN1 RPL3 RPS29 RREB1 RTEL1 RTN4 RUNX1 RUSC1 RXRA S100A11 S100A2 SARS1 SBNO2 SCAMP4 SCAMP5 SEC14L1 SEMA4B SEPTIN9 SET SFN SGK1 SH2D6
SH3BP5 SIN3A SIPA1 SLC12A7 SLC16A3 SLC16A5 SLC25A37 SLC27A1 SLC29A2 SLC33A2 SLC38A2 SLC3A2 SLC43A2 SLCO3A1 SMAD3 SMAD7 SOD2 SORBS3 SOS1 SOX13 SQSTM1 SREBF1 SREBF2-AS1 SRRM2 SSBP4
STAG2 STAT3 STK11 STXBP1 SULT2B1 TACC2 TAGLN2 TANGO2 TBC1D2 TBX1 TCEA2 TCF3 TEAD1 TFAP2A TFAP4 TFRC TGFBR3 TGIF1 TGM2 THRA TJP3 TKT TLCD1 TMEM134 TMEM184A
TMEM250 TNIP1 TNK2 TNRC18 TOR4A TPM4 TRAF2 TRAPPC9 TRIB1 TRIM41 TRIO TRIP10 TSC22D2 TTC7A TUBB4B TXNRD1 TXNRD2 UBAC1 UBE2H UBE2O UCKL1 UQCC1 USP3 USP48 VAV2
VCL VGLL4 WI2 WNT11 WWC1 XXYLT1 ZBTB20 ZBTB35 ZBTB4 ZBTB46 ZBTB7B ZFHX3 ZFP36 ZFP36L1 ZFP36L2 ZMIZ1 ZMYND8 ZNF213 ZNF263 ZNF839
